Frontal bossing (part 2 of 2)
Homo sapiens, Human Phenotype Ontology gene annotations

Bilateral bulging of the lateral frontal bone prominences with relative sparing of the midline.

Identifier: HP:0002007
Synonyms: Frontal protuberance; Skull bossing
Parent terms: is a Abnormal forehead morphology; is a Abnormal shape of the frontal region

Genes with this phenotype in their diseases, continued:
- WWOX: developmental and epileptic encephalopathy, 28 (OMIM:616211, 1/20)
- PYCR1: autosomal recessive cutis laxa type 2B (OMIM:612940)
- PDGFRB: acroosteolysis-keloid-like lesions-premature aging syndrome (OMIM:601812, 1/4)
- PDE4D: PDE4D haploinsufficiency syndrome (ORPHA:439822, occasional); Acrodysostosis (ORPHA:950, frequent)
- NAA10: Ogden syndrome (ORPHA:276432, occasional)
- PAM16: autosomal recessive spondylometaphyseal dysplasia, Megarbane type (OMIM:613320)
- PHEX: X-linked hypophosphatemia (ORPHA:89936, occasional); X-linked dominant hypophosphatemic rickets (OMIM:307800, 1/1)
- WDR83OS: neurodevelopmental disorder with variable familial hypercholanemia (OMIM:621016, 3/14)
- MEN1: Pituitary gigantism (ORPHA:99725, very frequent)
- RAB39B: early-onset parkinsonism-intellectual disability syndrome (OMIM:311510); Early-onset parkinsonism-intellectual disability syndrome (ORPHA:2379, very frequent)
- FANCE: Fanconi anemia (ORPHA:84, occasional)
- MITF: coloboma, osteopetrosis, microphthalmia, macrocephaly, albinism, and deafness (OMIM:617306, 1/2)
- THUMPD1: neurodevelopmental disorder with speech delay and variable ocular anomalies (OMIM:619989)
- MMP23B: 1p36 deletion syndrome (ORPHA:1606, occasional)
- IFT56: biliary, renal, neurologic, and skeletal syndrome (OMIM:619534, 1/1)
- ALG9: ALG9-CDG (ORPHA:79328, occasional); ALG9-congenital disorder of glycosylation (OMIM:608776, 1/4)
- AXIN1: craniometadiaphyseal osteosclerosis with hip dysplasia (OMIM:620558, 1/1)
- MAD2L2: Fanconi anemia (ORPHA:84, occasional)
- SMG8: Alzahrani-Kuwahara syndrome (OMIM:619268, 1/9)
- B3GALT6: B3GALT6-related spondylodysplastic Ehlers-Danlos syndrome (ORPHA:536467, very frequent); Ehlers-Danlos syndrome, spondylodysplastic type, 2 (OMIM:615349)
- NELFA: Wolf-Hirschhorn syndrome (ORPHA:280, very frequent)
- KYNU: vertebral, cardiac, renal, and limb defects syndrome 2 (OMIM:617661, 1/2)
- SLC26A2: Achondrogenesis type 1B (ORPHA:93298, very frequent)
- SP7: Craniodiaphyseal dysplasia (ORPHA:1513, very frequent)
- POLR1D: Treacher-Collins syndrome (ORPHA:861, frequent)
- ROR2: Autosomal recessive Robinow syndrome (ORPHA:1507, frequent); autosomal recessive Robinow syndrome (OMIM:268310, 1/2)
- CDH2 (cadherin 2): agenesis of corpus callosum, cardiac, ocular, and genital syndrome (OMIM:618929, 3/9)
- FH: fumaric aciduria (OMIM:606812); Fumaric aciduria (ORPHA:24, frequent)
- UBE4B: 1p36 deletion syndrome (ORPHA:1606, occasional)
- SLX4: Fanconi anemia (ORPHA:84, occasional)
- CPLX1: Wolf-Hirschhorn syndrome (ORPHA:280, very frequent)
- DENND5A: developmental and epileptic encephalopathy, 49 (OMIM:617281)
- SPOP: Nabais Sa-de Vries Syndrome, Type 2 (OMIM:618829, 1/5)
- H3-3B: Bryant-Li-Bhoj neurodevelopmental syndrome 2 (OMIM:619721, 1/13)
- NFIA: 1p31p32 microdeletion syndrome (ORPHA:401986, frequent)
- FANCC: Fanconi anemia (ORPHA:84, occasional)
- MED27: neurodevelopmental disorder with spasticity, cataracts, and cerebellar hypoplasia (OMIM:619286, 1/14)
- VPS35L: 3C syndrome (ORPHA:7, very frequent)
- MID1: X-linked Opitz G/BBB syndrome (OMIM:300000)
- COL9A2: epiphyseal dysplasia, multiple, 2 (OMIM:600204, 1/4)
- PRMT7: short stature-brachydactyly-obesity-global developmental delay syndrome (OMIM:617157)
- NSD1: Sotos syndrome (OMIM:117550, 3/3)
- SUFU: Gorlin syndrome (ORPHA:377, occasional); basal cell nevus syndrome 2 (OMIM:620343, 1/2); Joubert syndrome 32 (OMIM:617757, 4/4)
- DVL1: autosomal dominant Robinow syndrome 2 (OMIM:616331, 11/11); autosomal dominant Robinow syndrome 1 (OMIM:180700); Autosomal dominant Robinow syndrome (ORPHA:3107, frequent)
- HRAS: Linear nevus sebaceus syndrome (ORPHA:2612, very frequent)
- NFKBIA: ectodermal dysplasia and immunodeficiency 2 (OMIM:612132)
- SKI: 1p36 deletion syndrome (ORPHA:1606, occasional); Shprintzen-Goldberg syndrome (ORPHA:2462, frequent); Shprintzen-Goldberg syndrome (OMIM:182212)
- IL11RA: craniosynostosis and dental anomalies (OMIM:614188, 1/2)
- DDR2: spondyloepimetaphyseal dysplasia-short limb-abnormal calcification syndrome (OMIM:271665)
- ADK: adenosine kinase deficiency (OMIM:614300, 6/6)
- PTCH1: holoprosencephaly 7 (OMIM:610828); Gorlin syndrome (ORPHA:377, occasional); basal cell nevus syndrome 1 (OMIM:109400, 20/20)
- EDA2R: X-linked hypohidrotic ectodermal dysplasia (ORPHA:181, frequent)
- TCTN3 (tectonic family member 3): Orofaciodigital syndrome type 6 (ORPHA:2754, frequent)
- INTU: short-rib thoracic dysplasia 20 with polydactyly (OMIM:617925)
- CDKN1C: IMAGe syndrome (ORPHA:85173, very frequent); Silver-Russell syndrome due to a point mutation (ORPHA:397590, occasional)
- ALDH6A1: methylmalonate semialdehyde dehydrogenase deficiency (OMIM:614105, 1/1)
- FLNB: spondylocarpotarsal synostosis syndrome (OMIM:272460); Spondylocarpotarsal synostosis (ORPHA:3275, occasional); atelosteogenesis type III (OMIM:108721); 2 more
- WASHC5: 3C syndrome (ORPHA:7, very frequent)
- ANTXR1: GAPO syndrome (OMIM:230740, 6/6); GAPO syndrome (ORPHA:2067, very frequent)
- SKIC3: trichohepatoenteric syndrome 1 (OMIM:222470)
- ZFX: intellectual developmental disorder, X-linked, syndromic 37 (OMIM:301118, 1/18)
- TMEM216: Joubert syndrome 2 (OMIM:608091, 6/13); Orofaciodigital syndrome type 6 (ORPHA:2754, frequent)
- FBN1: Shprintzen-Goldberg syndrome (ORPHA:2462, frequent)
- BRCA1 (BRCA1 DNA repair associated): Fanconi anemia (ORPHA:84, occasional)
- P4HB: Cole-Carpenter syndrome 1 (OMIM:112240, 1/2); Cole-Carpenter syndrome (ORPHA:2050, very frequent)
- RFX7: intellectual developmental disorder, autosomal dominant 71, with behavioral abnormalities (OMIM:620330, 2/14)
- PTEN: macrocephaly-autism syndrome (OMIM:605309); Macrocephaly-intellectual disability-autism syndrome (ORPHA:210548, very rare); Bannayan-Riley-Ruvalcaba syndrome (ORPHA:109, occasional); 1 more
- WDR35: Cranioectodermal dysplasia (ORPHA:1515, very frequent); cranioectodermal dysplasia 2 (OMIM:613610, 2/2); Short rib-polydactyly syndrome, Verma-Naumoff type (ORPHA:93271, frequent)
- FBXL4: mitochondrial DNA depletion syndrome 13 (OMIM:615471, 2/2)
- TRIP13: Mosaic variegated aneuploidy syndrome (ORPHA:1052, occasional)
- PIGL: CHIME syndrome (OMIM:280000)
- UBE2T: Fanconi anemia (ORPHA:84, occasional)
- POLR1B: Treacher-Collins syndrome (ORPHA:861, frequent)
- PNPLA6: Trichomegaly-retina pigmentary degeneration-dwarfism syndrome (ORPHA:3363, occasional)
- NFIX: Marshall-Smith syndrome (OMIM:602535, 1/2); Malan overgrowth syndrome (ORPHA:420179, occasional)
- PURA: PURA-related severe neonatal hypotonia-seizures-encephalopathy syndrome due to a point mutation (ORPHA:438216, occasional)
- PPM1B: 2p21 microdeletion syndrome (ORPHA:163693, very frequent)
- MAGEL2: Schaaf-Yang syndrome (OMIM:615547)
- CSPP1: Joubert syndrome with Jeune asphyxiating thoracic dystrophy (ORPHA:397715, frequent)
- EXTL3: Skeletal dysplasia-T-cell immunodeficiency-developmental delay syndrome (ORPHA:508533, frequent); immunoskeletal dysplasia with neurodevelopmental abnormalities (OMIM:617425, 2/2)
- POR: Congenital adrenal hyperplasia due to cytochrome P450 oxidoreductase deficiency (ORPHA:95699, occasional); Antley-Bixler syndrome with genital anomalies and disordered steroidogenesis (OMIM:201750); Antley-Bixler syndrome without genital anomalies or disordered steroidogenesis (OMIM:207410)
- PLCH1: holoprosencephaly 14 (OMIM:619895, 1/4)
- NPR2: acromesomelic dysplasia 1, Maroteaux type (OMIM:602875); Acromesomelic dysplasia, Maroteaux type (ORPHA:40, frequent)
- TRPV6 (transient receptor potential cation channel subfamily V member 6): hyperparathyroidism, transient neonatal (OMIM:618188, 1/6)
- HEPACAM: Macrocephaly-intellectual disability-autism syndrome (ORPHA:210548, very rare)
- PCGF2: turnpenny-fry syndrome (OMIM:618371, 12/15)
- FGFR1: osteoglophonic dysplasia (OMIM:166250, 1/2)
- GNPNAT1: rhizomelic dysplasia, Ain-Naz type (OMIM:619598, 1/6)
- PRDM16: 1p36 deletion syndrome (ORPHA:1606, occasional)
- GMNN: Meier-Gorlin syndrome 6 (OMIM:616835, 3/3)
- MED16: Guillouet-Gordon syndrome (OMIM:621220, 1/19)
- PPP2R5D: Houge-Janssens syndrome type 1 (ORPHA:457279, very rare)
- USB1: poikiloderma with neutropenia (OMIM:604173, 1/3)
- CTBP1: Wolf-Hirschhorn syndrome (ORPHA:280, very frequent); hypotonia, ataxia, developmental delay, and tooth enamel defect syndrome (OMIM:617915, 1/4)
- RPS6KA3: Coffin-Lowry syndrome (OMIM:303600); Symptomatic form of Coffin-Lowry syndrome in female carriers (ORPHA:276630, occasional); Coffin-Lowry syndrome (ORPHA:192, very frequent)
- KCTD1: scalp-ear-nipple syndrome (OMIM:181270, 1/17)
- PTCH2 (patched 2): Gorlin syndrome (ORPHA:377, occasional)
- POLR3A: Wiedemann-Rautenstrauch syndrome (OMIM:264090); Wiedemann-Rautenstrauch syndrome (ORPHA:3455, very frequent)
- ERCC4: Fanconi anemia (ORPHA:84, occasional)
- KLF1: anemia, congenital dyserythropoietic, type IVa (OMIM:613673, 1/1)
- GRIN1: neurodevelopmental disorder with or without hyperkinetic movements and seizures, autosomal recessive (OMIM:617820, 2/2)
- RNU2-2: developmental and epileptic encephalopathy 119 (OMIM:621304, 1/1)
- B3GAT3: Larsen-like syndrome, B3GAT3 type (OMIM:245600, 6/16)
- CNTNAP2: cortical dysplasia-focal epilepsy syndrome (OMIM:610042, 1/7)
- DEAF1 (DEAF1 transcription factor): intellectual disability, autosomal dominant 24 (OMIM:615828, 1/4)
- LETM1: Wolf-Hirschhorn syndrome (ORPHA:280, very frequent)
- LRRC7: autosomal dominant intellectual developmental disorder 77 (OMIM:621415, 1/2)
- PAFAH1B1: 17p13.3 microduplication syndrome (ORPHA:217385, very frequent)
- ATAD3A (ATPase family AAA domain containing 3A): Harel-Yoon syndrome (OMIM:617183, 1/8)
- COL11A2: fibrochondrogenesis 2 (OMIM:614524, 2/2)
- SIX6: anophthalmia/microphthalmia-esophageal atresia syndrome (OMIM:206900)
- RAI1: Smith-Magenis syndrome (ORPHA:819, very frequent)
- TWIST1 (twist family bHLH transcription factor 1): TWIST1-related craniosynostosis (OMIM:123100, 1/2); Non-syndromic sagittal craniosynostosis (ORPHA:35093, occasional)
- CHD1 (chromodomain helicase DNA binding protein 1): Pilarowski-Bjornsson syndrome (OMIM:617682); Intellectual disability-autism-speech apraxia-craniofacial dysmorphism syndrome (ORPHA:529965, frequent)
- MSX2: craniosynostosis 2 (OMIM:604757)
- PRDM5: Brittle cornea syndrome (ORPHA:90354, occasional)
- MYH3: Spondylocarpotarsal synostosis (ORPHA:3275, occasional)
- PPP1CB: Noonan syndrome-like disorder with loose anagen hair 2 (OMIM:617506, 1/8)
- SPOUT1: neurodevelopmental disorder with poor growth, seizures, and brain abnormalities (OMIM:621154, 1/1)
- PALB2: Fanconi anemia (ORPHA:84, occasional)
- SPECC1L: Teebi hypertelorism syndrome 1 (OMIM:145420, 1/2)
- SOX2: anophthalmia/microphthalmia-esophageal atresia syndrome (OMIM:206900)
- OCRL: Oculocerebrorenal syndrome of Lowe (ORPHA:534, frequent)
- KIAA0586 (KIAA0586): Joubert syndrome with Jeune asphyxiating thoracic dystrophy (ORPHA:397715, frequent)
- AHDC1: AHDC1-related intellectual disability - obstructive sleep apnea - mild dysmorphism syndrome (OMIM:615829, 3/14)
- B3GLCT: Peters plus syndrome (OMIM:261540); Peters plus syndrome (ORPHA:709, frequent)
- CUL7: 3M syndrome (ORPHA:2616, very frequent); 3M syndrome 1 (OMIM:273750, 1/1)
- RNPC3: isolated growth hormone deficiency, type 5 (OMIM:618160, 3/3)
- SOX5: Developmental and speech delay due to SOX5 deficiency (ORPHA:313892, frequent); Lamb-Shaffer syndrome (OMIM:616803)
- KCNAB2: 1p36 deletion syndrome (ORPHA:1606, occasional)
- TCIRG1: autosomal recessive osteopetrosis 1 (OMIM:259700)
- PEX5: peroxisome biogenesis disorder 2B (OMIM:202370)
- EDA: X-linked hypohidrotic ectodermal dysplasia (OMIM:305100); X-linked hypohidrotic ectodermal dysplasia (ORPHA:181, frequent)
- MEG3: Kagami-Ogata syndrome due to paternal uniparental disomy of chromosome 14 (ORPHA:96334, occasional)
- DLX5: split hand-foot malformation 1 with sensorineural hearing loss (OMIM:220600, 1/2)
- ALDH18A1: ALDH18A1-related de Barsy syndrome (OMIM:219150)
- SPEN: 1p36 deletion syndrome (ORPHA:1606, occasional); Radio-Tartaglia syndrome (OMIM:619312, 3/32)
- FANCD2: Fanconi anemia (ORPHA:84, occasional)
- PIK3CD: Combined immunodeficiency with facio-oculo-skeletal anomalies (ORPHA:221139, occasional)
- EBP: X-linked dominant chondrodysplasia punctata (ORPHA:35173, frequent); X-linked chondrodysplasia punctata 2 (OMIM:302960)
- TIMM50: 3-methylglutaconic aciduria type 9 (OMIM:617698, 1/1)
- FAM149B1: Orofaciodigital syndrome type 6 (ORPHA:2754, frequent)
- CSGALNACT1: skeletal dysplasia, mild, with joint laxity and advanced bone age (OMIM:618870, 1/2)
- CHRNA7: 15q13.3 microdeletion syndrome (ORPHA:199318, occasional)
- ZIC1: Isolated Dandy-Walker malformation (ORPHA:217, frequent)
- SIK3: spondyloepimetaphyseal dysplasia, Krakow type (OMIM:618162, 2/2)
- DSE: Ehlers-Danlos syndrome, musculocontractural type 2 (OMIM:615539, 1/1)
- DDX59: Orofaciodigital syndrome type 5 (ORPHA:2919, frequent); orofaciodigital syndrome V (OMIM:174300, 6/6)
- LARS1: infantile liver failure syndrome 1 (OMIM:615438, occasional)
- FBXO11: intellectual developmental disorder with dysmorphic facies and behavioral abnormalities (OMIM:618089, 1/20)
- ANKH: craniometaphyseal dysplasia, autosomal dominant (OMIM:123000, 2/2)
- CAMKMT: 2p21 microdeletion syndrome (ORPHA:163693, very frequent)
- MAP2K1: Cardiofaciocutaneous syndrome (ORPHA:1340, frequent)
- PIK3CA: Megalencephaly-capillary malformation-polymicrogyria syndrome (ORPHA:60040, frequent)
- FANCA: Fanconi anemia (ORPHA:84, occasional)
- BAP1: Kury-Isidor syndrome (OMIM:619762, 1/11)
- H3-3A: Bryant-Li-Bhoj neurodevelopmental syndrome 1 (OMIM:619720, 3/66)
- OSGEP: Galloway-Mowat syndrome 3 (OMIM:617729, 1/2)
- TRIP11: Odontochondrodysplasia (ORPHA:166272, occasional); Achondrogenesis type 1A (ORPHA:93299, very frequent)
- COL2A1: achondrogenesis type II (OMIM:200610, 1/1)
- IFT122: Cranioectodermal dysplasia (ORPHA:1515, very frequent); cranioectodermal dysplasia 1 (OMIM:218330)
- KAT6A: autosomal dominant intellectual disability-craniofacial anomalies-cardiac defects syndrome (OMIM:616268, 2/5)
- TRIM37: mulibrey nanism (OMIM:253250, 36/42)
- NXN: robinow syndrome, autosomal recessive 2 (OMIM:618529, 2/3); Autosomal recessive Robinow syndrome (ORPHA:1507, frequent)
- MAN1B1: MAN1B1-CDG (ORPHA:397941, occasional)
- RSPRY1: Progressive spondyloepimetaphyseal dysplasia-short stature-short fourth metatarsals-intellectual disability syndrome (ORPHA:457395, very frequent); progressive spondyloepimetaphyseal dysplasia-short stature-short fourth metatarsals-intellectual disability syndrome (OMIM:616723, 1/1)
- OPHN1: intellectual developmental disorder, X-linked, syndromic, Billuart type (OMIM:300486)
- TRPS1: Trichorhinophalangeal syndrome type 1 (ORPHA:77258, very frequent)
- POLR1C: Treacher-Collins syndrome (ORPHA:861, frequent)
- UNC80: hypotonia, infantile, with psychomotor retardation and characteristic facies 2 (OMIM:616801)
- NEU1: Sialidosis type 1 (ORPHA:812, frequent)
- CASZ1: 1p36 deletion syndrome (ORPHA:1606, occasional)
- PPP2CA: Houge-Janssens syndrome 3 (OMIM:618354, 2/16)
- FAAP100: Fanconi anemia (ORPHA:84, occasional)
- C12orf57: temtamy syndrome (OMIM:218340)
- FAM177A1: neurodevelopmental disorder with white matter abnormalities and gait disturbance (OMIM:621152, 2/6)
- SMC3: Cornelia de Lange syndrome 3 (OMIM:610759, 1/16)
- BRWD3: intellectual developmental disorder, X-linked 93 (OMIM:300659, 2/10)
- MED13L: cardiac anomalies - developmental delay - facial dysmorphism syndrome (OMIM:616789)
- GLB1: GM1 gangliosidosis type 1 (OMIM:230500); GM1 gangliosidosis type 1 (ORPHA:79255, occasional)
- CRPPA: muscular dystrophy-dystroglycanopathy (congenital with brain and eye anomalies), type A, 7 (OMIM:614643)
- PDPN: 1p36 deletion syndrome (ORPHA:1606, occasional)
- EIF5A: Faundes-Banka syndrome (OMIM:619376, 1/7)
- HSD17B4: d-bifunctional protein deficiency (OMIM:261515, 1/2)
- ARID1B: Coffin-Siris syndrome 1 (OMIM:135900, 3/9)
- PREPL: Hypotonia-cystinuria syndrome (ORPHA:163690, frequent); 2p21 microdeletion syndrome (ORPHA:163693, very frequent)
- GPR101: Acromegaly (ORPHA:963, frequent)
- DYNC2I2: Short rib-polydactyly syndrome, Verma-Naumoff type (ORPHA:93271, frequent)
- SLC39A13: Ehlers-Danlos syndrome, spondylodysplastic type, 3 (OMIM:612350)
- BUB3: Mosaic variegated aneuploidy syndrome (ORPHA:1052, occasional)
- TOGARAM1: Joubert syndrome 37 (OMIM:619185, 2/5)
- GNS: mucopolysaccharidosis type 3D (OMIM:252940, 1/1)
- MDGA2: developmental and epileptic encephalopathy 122 (OMIM:621608, 2/8)
- DLX3: tricho-dento-osseous syndrome (OMIM:190320); Tricho-dento-osseous syndrome (ORPHA:3352, frequent)
- FBN2: congenital contractural arachnodactyly (OMIM:121050)
- GJA8: chromosome 1q21.1 deletion syndrome (OMIM:612474)
- NKX6-2: spastic ataxia 8, autosomal recessive, with hypomyelinating leukodystrophy (OMIM:617560, 1/7)
- STAT3: hyper-IgE recurrent infection syndrome 1, autosomal dominant (OMIM:147060)
- KIF7: Multiple epiphyseal dysplasia-macrocephaly-facial dysmorphism syndrome (ORPHA:166024, very frequent); acrocallosal syndrome (OMIM:200990, 23/26); Macrocephaly with Multiple Epiphyseal Dysplasia and Distinctive Facies (OMIM:607131, 5/5); 1 more
- IFT140: short-rib thoracic dysplasia 9 with or without polydactyly (OMIM:266920, 1/1); Cranioectodermal dysplasia 5 (OMIM:621180, 4/6)
- TCF20: developmental delay with variable intellectual impairment and behavioral abnormalities (OMIM:618430)
- SON: ZTTK syndrome (OMIM:617140, 2/7); ZTTK syndrome (ORPHA:500150, occasional)
- LRP5: Osteoporosis-pseudoglioma syndrome (ORPHA:2788, occasional)
- ITCH (itchy E3 ubiquitin protein ligase): Syndromic multisystem autoimmune disease due to Itch deficiency (ORPHA:228426, occasional); syndromic multisystem autoimmune disease due to ITCH deficiency (OMIM:613385, 11/11)
- SUPT16H: neurodevelopmental disorder with dysmorphic facies and thin corpus callosum (OMIM:619480, 2/5)
- RECQL4: Rothmund-Thomson syndrome type 2 (OMIM:268400, 12/13); Baller-Gerold syndrome (ORPHA:1225, very frequent)
- LYN: autoinflammatory disease, systemic, with vasculitis (OMIM:620376, 1/1)
- TBCD: early-onset progressive diffuse brain atrophy-microcephaly-muscle weakness-optic atrophy syndrome (OMIM:617193, 1/7)
- PRKD1: congenital heart defects and ectodermal dysplasia (OMIM:617364, 1/3)
- UGP2: developmental and epileptic encephalopathy, 83 (OMIM:618744, 1/14)
- HDAC4 (histone deacetylase 4): 2q37 microdeletion syndrome (ORPHA:1001, frequent)
- DYNC2H1: Short rib-polydactyly syndrome, Verma-Naumoff type (ORPHA:93271, frequent)
- PIK3R1: SHORT syndrome (OMIM:269880)
- SPRTN: progeroid features-hepatocellular carcinoma predisposition syndrome (OMIM:616200)
- PTHLH: Brachydactyly type E (ORPHA:93387, occasional)
- ARID2 (AT-rich interaction domain 2): Coffin-Siris syndrome 6 (OMIM:617808, 4/4)
- HK1: neurodevelopmental disorder with visual defects and brain anomalies (OMIM:618547, 1/7)
- SATB2: SATB2-associated syndrome due to a chromosomal rearrangement (ORPHA:251028, occasional); chromosome 2q32-q33 deletion syndrome (OMIM:612313)
- SIX2: SIX2-related frontonasal dysplasia (ORPHA:488437, very frequent)
- EBF3: Distal deletion 10q syndrome (ORPHA:96148, very rare)
- WNT5A: autosomal dominant Robinow syndrome 1 (OMIM:180700); Autosomal dominant Robinow syndrome (ORPHA:3107, frequent)
- POLE: intrauterine growth retardation, metaphyseal dysplasia, adrenal hypoplasia congenita, genital anomalies, and immunodeficiency (OMIM:618336, very rare); IMAGe syndrome (ORPHA:85173, very frequent)
- PDHA1: pyruvate dehydrogenase E1-alpha deficiency (OMIM:312170)
- MEGF8: MEGF8-related Carpenter syndrome (OMIM:614976, occasional)
- SMOC1: microphthalmia with limb anomalies (OMIM:206920); Microphthalmia with limb anomalies (ORPHA:1106, very frequent)
- ANKRD11: 16q24.3 microdeletion syndrome (ORPHA:261250, frequent)

Genes in whose patients this phenotype was looked for and not seen (2):
- TBC1D32 (TBC1 domain family member 32): retinitis pigmentosa 100 (OMIM:621280, 0/5)
- WDR26 (WD repeat domain 26): Skraban-Deardorff syndrome (OMIM:617616, 0/14)
